TFAP2E (Homo sapiens): relations recorded in MSigDB transcription factor motif sets

TFAP2E has its expression controlled by SP1; TFDP1.